ubiquitin ligase activator activity
Candida albicans SC5314, Gene Ontology annotations

Binds to and increases the activity of a ubiquitin ligase.

Identifier: GO:1990757
Parent terms: is a ubiquitin-protein transferase activator activity
Aspect: molecular function
Evidence codes: IBA biological aspect of ancestor

Genes annotated directly (3):
- CDC20 (ubiquitin-protein transferase activating protein): enables, IBA
- CDH1 (Cdh1p): enables, IBA
- CAALFM_C304870WA (uncharacterized protein): enables, IBA
